Organism: Drosophila melanogaster
Source: Alliance of Genome Resources disease annotations
Evidence codes: IEA electronic annotation

Associated genes (1):
- PIG-S (Phosphatidylinositol glycan anchor biosynthesis class S): implicated via orthology, IEA based on PIGS (Hsa)

Disease: developmental and epileptic encephalopathy 95
A developmental and epileptic encephalopathy characterized by severely impaired global development, hypotonia, weakness, ataxia, coarse facial features, and intractable seizures that has material basis in homozygous or compound heterozygous mutation in the PIGS gene on chromosome 17q11.
Identifier: DOID:0070382
Synonyms: DEE95; early infantile epileptic encephalopathy 95; glycosylphosphatidylinositol biosynthesis defect 18; GPIBD18; GPI biosynthesis defect-18; PIGS-RELATED CONDITION
Parent terms: is a autosomal recessive disease; is a developmental and epileptic encephalopathy; is a Glycosylphosphatidylinositol Deficiency
